Organism: Arabidopsis thaliana
Source: miEAA, miRBase Family precursor

microRNAs (6):
ath-MIR8167a ath-MIR8167b ath-MIR8167c ath-MIR8167d ath-MIR8167e ath-MIR8167f

microRNA set: MIR8167
